# regulation of intracellular lipid transport

Organism: Homo sapiens
Source: Gene Ontology annotations
Aspect: biological process
Evidence codes: IBA biological aspect of ancestor; IMP mutant phenotype

Any process that modulates the frequency, rate or extent of the directed movement of lipids within cells.

Genes annotated directly (1):
- TMEM97 (transmembrane protein 97): involved in, IMP PMID:27378690; IBA

Further genes annotated to more specific terms (11):
- ABCA12 (ATP binding cassette subfamily A member 12)
- ABCA2 (ATP binding cassette subfamily A member 2)
- ANXA2 (annexin A2)
- ARV1 (ARV1 fatty acid homeostasis modulator)
- LDLRAP1 (low density lipoprotein receptor adaptor protein 1)
- MIR17 (microRNA 17)
- MIR185 (microRNA 185)
- MIR27B (microRNA 27b)
- NUS1 (NUS1 dehydrodolichyl diphosphate synthase subunit)
- PCSK9 (proprotein convertase subtilisin/kexin type 9)
- SCP2 (sterol carrier protein 2)

Identifier: GO:0032377
Parent terms: is a regulation of lipid transport; is a regulation of intracellular transport
Regulates: regulates intracellular lipid transport
Child terms with annotated genes: negative regulation of intracellular lipid transport (5); positive regulation of intracellular lipid transport (4); regulation of intracellular sterol transport (11)
